increased phosphatase activity during cellular response to adenine starvation
Schizosaccharomyces pombe, PomBase single-locus phenotype annotations

A molecular function phenotype in which the observed rate of a phosphatase activity is increased during a cellular response to adenine starvation.

Identifier: FYPO:0004834
Synonyms: increased phosphatase activity during adenine starvation
Parent terms: is a increased phosphatase activity

Genes whose perturbation gives this phenotype (4):
- ado1 (adenosine kinase): ado1delta (deletion, Enzyme assay data) PMID:25547512
- aps1 (diadenosine 5',5'''-p1,p6-hexaphosphate hydrolase Aps1): aps1delta (deletion, Enzyme assay data) PMID:25547512
- csk1 (cyclin-dependent kinase-activating kinase Csk1): csk1delta (deletion, Enzyme assay data) PMID:25547512
- ryh1 (Rab family GTPase Ryh1): ryh1delta (deletion, Enzyme assay data) PMID:25547512
